Set: Human papillomavirus 149 E2 (gene: E2)
Species: Homo sapiens
Database: Enrichr library Virus-Host PPI P-HIPSTer 2020
Set type: human proteins that interact, or are predicted to interact, with a virus or viral protein
Resource: http://phipster.org/

Genes (22):
ATM, BRCA1, BRDT, CBX5, CDK2, CSNK2A1, ELAVL1, GRB2, HSP90AA1, LRRK2, SFN, SRC, STAT1, STAT3, TRIB3, VCAM1, YWHAB, YWHAE, YWHAG, YWHAH, YWHAQ, YWHAZ
